# sensory organ morphogenesis

Organism: Mus musculus
Source: Gene Ontology annotations
Aspect: biological process
Further genes annotated only to more specific terms: 331
Evidence codes: IEA electronic annotation

Morphogenesis of a sensory organ. A sensory organ is defined as a tissue or set of tissues that work together to receive and transmit signals from external or internal stimuli. Morphogenesis is the process in which anatomical structures are generated and organized. Organs are commonly observed as visibly distinct structures, but may also exist as loosely associated clusters of cells that work together to perform a specific function or functions.

Genes annotated directly (3):
- Bmp4 (bone morphogenetic protein 4): involved in, IEA
- Jag1 (jagged 1): involved in, IEA
- Myo7a (myosin VIIA): involved in, IEA

Identifier: GO:0090596
Parent terms: is a animal organ morphogenesis; part of sensory organ development
Child terms with annotated genes: ear morphogenesis (154); nose morphogenesis (2); tongue morphogenesis (13); eye morphogenesis (191)
